presynaptic cytosol
Sus scrofa, Gene Ontology annotations

The region of the cytosol consisting of all cytosol that is part of the presynapse.

Identifier: GO:0099523
Parent terms: is a cytosol; part of presynapse
Aspect: cellular component
Evidence codes: IBA biological aspect of ancestor; IEA electronic annotation

Genes annotated directly (1):
- C9orf72 (C9orf72-SMCR8 complex subunit): is active in, IBA

Genes annotated directly: is active in, IEA (12):
PIAS1, SENP7, PRKCG, FBXO45, SUMO3, FUS, PIAS3, SENP1, HTT, LRRK2, SENP5, PNKD
